GO term: glutathione transmembrane transporter activity
Species: Escherichia coli K-12
Database: Gene Ontology annotations
Description: Enables the transfer of glutathione, the tripeptide glutamylcysteinylglycine, from one side of a membrane to the other.
Identifier: GO:0034634
Parent terms: is a tripeptide transmembrane transporter activity; is a modified amino acid transmembrane transporter activity; is a sulfur compound transmembrane transporter activity
Aspect: molecular function
Evidence codes: EXP inferred from experiment; IBA biological aspect of ancestor; NAS non-traceable author statement

Genes annotated directly (3):
- gsiA (glutathione ABC transporter ATP binding subunit GsiA): enables, EXP PMID:16109926; IBA
- gsiC (glutathione ABC transporter membrane subunit GsiC): enables, EXP PMID:16109926; IBA
- gsiD (glutathione ABC transporter membrane subunit GsiD): enables, EXP PMID:16109926

Complexes and other annotated entities (1):
- Glutathione ABC transporter complex: enables, NAS PMID:16109926
